Organism: Rattus norvegicus
Source: miEAA, GO Annotations indirect mature

microRNAs (9):
rno-miR-93-5p, rno-miR-433-3p, rno-miR-9a-5p, rno-miR-206-3p, rno-miR-145-5p, rno-miR-34a-5p, rno-miR-200a-3p, rno-miR-140-5p, rno-miR-138-5p

microRNA set: negative regulation of TOR signaling (GO:0032007)
